Organism: Homo sapiens
Source: miEAA, miRPathDB Reactome mature

microRNAs (39):
hsa-miR-27a-3p hsa-miR-4632-3p hsa-miR-550a-3p hsa-miR-1908-3p hsa-miR-483-3p hsa-miR-200c-3p hsa-miR-378a-3p hsa-miR-1268b hsa-miR-6716-5p hsa-miR-622 hsa-miR-615-3p hsa-miR-15b-5p hsa-miR-429 hsa-miR-6826-5p hsa-miR-143-3p hsa-miR-181a-5p hsa-miR-9-3p hsa-miR-433-3p hsa-miR-6846-3p hsa-miR-1199-3p hsa-miR-6076 hsa-miR-206 hsa-miR-1268a hsa-miR-126-3p hsa-miR-585-3p
hsa-miR-668-3p hsa-miR-6797-3p hsa-miR-139-5p hsa-miR-647 hsa-miR-216b-5p hsa-miR-548b-3p hsa-miR-218-1-3p hsa-miR-454-3p hsa-miR-7973 hsa-miR-7109-3p hsa-miR-4643 hsa-miR-6842-3p hsa-miR-200b-3p hsa-miR-6859-3p

microRNA set: Signaling by FGFR2
